Organism: Caenorhabditis elegans
Source: WormEnrichr library GO Biological Process AutoRIF
Set type: genes linked to the term through PubMed papers that mention both

Genes (14):
xbp-1, unc-11, lig-4, glr-5, kel-8, egl-3, nmr-1, crt-1, glr-1, F46C5.9, glr-2, lin-10, cul-3, cni-1

Gene list: alpha-amino acid catabolic process (GO:1901606)
